regulation of muscle organ development
Macaca mulatta, Gene Ontology annotations

Any process that modulates the frequency, rate or extent of muscle development.

Identifier: GO:0048634
Parent terms: is a regulation of developmental process
Regulates: regulates muscle organ development
Child terms with annotated genes: regulation of striated muscle tissue development (20); negative regulation of muscle organ development (5); positive regulation of muscle organ development (13); regulation of ureter smooth muscle cell differentiation (1)
Aspect: biological process
Evidence codes: IEA electronic annotation

Genes annotated directly (2):
- TIFAB (TIFA inhibitor): involved in, IEA
- NEUROG1 (neurogenin 1): involved in, IEA

Further genes annotated to more specific terms (22):
SFMBT1, CTNNB1, SIRT2, ACTN3, LMOD3, MEGF10, SHOX2, FGF8, MYOD1, MYF6, IGF2, RPL3L, MRTFB, FGF3, WNT3A, MEF2C, MYOG, DLL1, JPH2, TGFB1, MYF5, SHH
